SEMA6D
Homo sapiens, Harmonizome dataset Pathway Commons Protein-Protein Interactions

sema domain, transmembrane domain (TM), and cytoplasmic domain, (semaphorin) 6D. Semaphorins are a large family, including both secreted and membrane associated proteins, many of which have been implicated as inhibitors or chemorepellents in axon pathfinding, fasciculation and branching, and target selection. All semaphorins possess a semaphorin (Sema) domain and a PSI domain (found in plexins, semaphorins and integrins) in the N-terminal extracellular portion. Additional sequence motifs C-terminal to the semaphorin domain allow classification into distinct subfamilies. Results demonstrate that transmembrane semaphorins, like the secreted ones, can act as repulsive axon guidance cues. This gene encodes a class 6 vertebrate transmembrane semaphorin that demonstrates alternative splicing. Several transcript variants have been identified and expression of the distinct encoded isoforms is thought to be regulated in a tissue- and development-dependent manner. [provided by RefSeq, Nov 2010] (NCBI Entrez Gene Database, 80031)

Link: http://www.ncbi.nlm.nih.gov/gene/80031
Set type: interacting protein
Association: protein-protein associations from low-throughput or high-throughput protein-protein interaction data
Measurement: association by data aggregation

Genes (1):
PLXNA1
